# PMC12464728-HSR2-8-e71283-s008.pdf-374-FOXE3_FOXE3

Organism: Homo sapiens
Source: Harmonizome dataset Rummagene Transcription Factor Associations 2026
Set type: transcription factor
Association: gene-transcription factor associations from automated text-mining of biomedical literature
Measurement: association by text-mining

Genes (46):
- ARID2 (AT-rich interaction domain 2)
- DLX5 (distal-less homeobox 5)
- HOMEZ (homeobox and leucine zipper encoding)
- HOXB7 (homeobox B7)
- HOXB8 (homeobox B8)
- HOXC8 (homeobox C8)
- HOXD11 (homeobox D11)
- LBX1 (ladybird homeobox 1)
- MECP2 (methyl-CpG binding protein 2)
- MSANTD4 (Myb/SANT DNA binding domain containing 4 with coiled-coils)
- NKRF (NFKB repressing factor)
- NR1I2 (nuclear receptor subfamily 1 group I member 2)
- PKNOX2 (PBX/knotted 1 homeobox 2)
- POU3F1 (POU class 3 homeobox 1)
- PRDM10 (PR/SET domain 10)
- PRDM14 (PR/SET domain 14)
- PURG (purine rich element binding protein G)
- RARB (retinoic acid receptor beta)
- RORB (RAR related orphan receptor B)
- SATB2 (SATB homeobox 2)
- SKOR1 (SKI family transcriptional corepressor 1)
- SOX30 (SRY-box transcription factor 30)
- SP4 (Sp4 transcription factor)
- TGIF2LX (TGFB induced factor homeobox 2 like X-linked)
- ZBTB18 (zinc finger and BTB domain containing 18)
- ZBTB26 (zinc finger and BTB domain containing 26)
- ZFHX3 (zinc finger homeobox 3)
- ZFP14 (ZFP14 zinc finger protein)
- ZNF141 (zinc finger protein 141)
- ZNF155 (zinc finger protein 155)
- ZNF181 (zinc finger protein 181)
- ZNF195 (zinc finger protein 195)
- ZNF225 (zinc finger protein 225)
- ZNF232 (zinc finger protein 232)
- ZNF346 (zinc finger protein 346)
- ZNF431 (zinc finger protein 431)
- ZNF445 (zinc finger protein 445)
- ZNF536 (zinc finger protein 536)
- ZNF556 (zinc finger protein 556)
- ZNF570 (zinc finger protein 570)
- ZNF606 (zinc finger protein 606)
- ZNF700 (zinc finger protein 700)
- ZNF713 (zinc finger protein 713)
- ZNF726 (zinc finger protein 726)
- ZNF823 (zinc finger protein 823)
- ZNF837 (zinc finger protein 837)

Study: PMC12464728
